Disease: Liver Injury
Species: Rattus norvegicus
Database: Rat Genome Database disease ontology annotations
Description: Damage to any part of the liver caused by physical, chemical, or biological agents which characteristically elicit inflammatory reaction
Identifier: DOID:9008691
Parent terms: is a liver disease
Child terms with annotated genes: Liver Reperfusion Injury (119); Chemical and Drug Induced Liver Injury (454)
Further genes annotated only to more specific terms: 492
Evidence codes: IDA direct assay; IEP expression pattern; IMP mutant phenotype; ISO sequence orthology

Genes annotated directly (53):
- Tlr4 (toll-like receptor 4): severity, ISO PMID:18436016
- Hnf1a (HNF1 homeobox A): susceptibility, IEP PMID:26857093
- F3 (coagulation factor III, tissue factor): treatment, ISO PMID:27923687
- Gfer (growth factor, augmenter of liver regeneration): IEP PMID:24880092
- Fgg (fibrinogen gamma chain): IEP PMID:26314240
- Krt8 (keratin 8): susceptibility, ISO PMID:16818723
- Abcg2 (ATP binding cassette subfamily G member 2): IEP PMID:12819005
- Pdgfb (platelet derived growth factor subunit B): IEP PMID:8119696
- Gck (glucokinase): IDA PMID:22884880
- Gsr (glutathione-disulfide reductase): IEP PMID:22120977
- Cftr (CF transmembrane conductance regulator): treatment, ISO PMID:29415998
- Enpp2 (ectonucleotide pyrophosphatase/phosphodiesterase 2): IEP PMID:17850827
- St6gal1 (ST6 beta-galactoside alpha-2,6-sialyltransferase 1): ISO PMID:19046688
- Icam1 (intercellular adhesion molecule 1): treatment, IEP PMID:26586701
- Mdh1 (malate dehydrogenase 1): treatment, IEP PMID:24919044
- Mmp9 (matrix metallopeptidase 9): IEP PMID:10933221
- Gsta4 (glutathione S-transferase alpha 4): IEP PMID:23159886
- Csf3 (colony stimulating factor 3): treatment, ISO PMID:8864679
- Gpx1 (glutathione peroxidase 1): treatment, IDA PMID:23750655
- Sirt1 (sirtuin 1): treatment, IEP PMID:25004063
- G6pd (glucose-6-phosphate dehydrogenase): treatment, IEP PMID:20950607
- Gclc (glutamate-cysteine ligase, catalytic subunit): treatment, IEP PMID:24944771
- Mir122 (microRNA 122): severity, ISO PMID:24086271
- Mir155 (microRNA 155): treatment, ISO PMID:30218645
- Myd88 (MYD88, innate immune signal transduction adaptor): disease progression, ISO PMID:30770929
- Hspb1 (heat shock protein family B (small) member 1): IEP PMID:22417648
- Il6 (interleukin 6): IEP PMID:16549690 | treatment, IDA PMID:27109160; IEP PMID:28358702
- Tfpi (tissue factor pathway inhibitor): treatment, ISO PMID:10216139
- Fas (Fas cell surface death receptor): treatment, ISO PMID:30737368
- Atp5pf (ATP synthase peripheral stalk subunit F6): IEP PMID:25772430
- Npm1 (nucleophosmin 1): disease progression, IEP PMID:14635188
- Atp5f1a (ATP synthase F1 subunit alpha): IEP PMID:25772430
- Faslg (Fas ligand): treatment, ISO PMID:11698468
- Tnf (tumor necrosis factor): treatment, IEP PMID:28358702
- Jak2 (Janus kinase 2): treatment, IDA PMID:24161994
- Pcna (proliferating cell nuclear antigen): IEP PMID:7906221
- Tlr9 (toll-like receptor 9): severity, ISO PMID:20577143; ISO PMID:26361210
- Gclm (glutamate cysteine ligase, modifier subunit): IEP PMID:24944771
- Atp5f1b (ATP synthase F1 subunit beta): IEP PMID:25772430
- Cyp1a2 (cytochrome P450, family 1, subfamily a, polypeptide 2): IEP PMID:26590097
- Hgf (hepatocyte growth factor): treatment, ISO PMID:16246197
- Cyp2e1 (cytochrome P450, family 2, subfamily e, polypeptide 1): treatment, IEP PMID:24963944
- Myc (MYC proto-oncogene, bHLH transcription factor): IEP PMID:21986297
- Adrb2 (adrenoceptor beta 2): IEP PMID:8855951
- Fn1 (fibronectin 1): IEP PMID:7806580
- Krt18 (keratin 18): susceptibility, ISO PMID:24463813
- Acta2 (actin alpha 2, smooth muscle): IEP PMID:24204762
- Stat3 (signal transducer and activator of transcription 3): treatment, IDA PMID:24161994
- Ccr5 (C-C motif chemokine receptor 5): IMP PMID:24205332
- Nudt1 (nudix hydrolase 1): IEP PMID:9547863
- Fbn1 (fibrillin 1): IEP PMID:24359594
- Mir223 (microRNA 223): treatment, ISO PMID:26598234
- Il18 (interleukin 18): IEP PMID:24412291; ISO PMID:21106643
